FOXL1 (forkhead box L1)
Homo sapiens, ChEA3 tissue library, breast

Content: genes co-expressed with the factor in samples of this tissue

Co-expressed genes (300):
FOXF2 OAZ2 MSMP FOXF1 RP11-761B3.1 CCBE1 SCN9A TTI2 NUDT19P3 RP11-427G18.1 YWHAEP4 RP1-139G21.4 SIAE MTND3P13 DYNLT3P1 RP11-955H22.4 AC073264.6 AC074338.5 IGFBP6 PTCH2 MINAR2 AC002075.4 TRNP1 TMEM200C RP11-447E20.1
ACTR3BP1 RHOXF1P2 VN1R40P GARS1P1 TSPAN7 CTD-2537I9.19 AC093084.1 RP1-125I3.4 MAGED4 HMGB3P30 ISG15 HMGB3P12 AC004945.1 FOXC2 LRTM1 AC003002.4 KRTAP2-1 OR8B5P RP11-643A5.1 PHB1P15 C10orf55 PRAC1 RIC8B HS3ST3A1 DSEL
MAP1A FOXD1 RP11-407N17.2 ST13P14 ENOX1 RP11-533K11.1 FMN2 RNY4P13 RP11-481N16.1 CTB-161M19.2 DCUN1D3 AC008914.1 TMEM158 BCDIN3D RPL5P26 PGAP1 CNKSR2 PAK3 RNASEH2B APOOP2 NID2 PRSS3 RP11-395C17.1 RP11-299A16.1 HMGN2P18
MYOG RP11-234B24.5 TRO ZKSCAN8P2 ATP6V1G1P6 GPR85 WNT3 TTLL5 RNF150 PRR13P7 LPAR1 KIF7 ITGA5 PDLIM2 TRIM38 TRHDE TOX4 SLX4IP DISP2 SGIP1 FAM76A TIAL1 RP11-416K24.1 PRR13P1 GSTT4
UBTFL9 XXBAC-B562F10.12 FLNC RPGRIP1 FAM110B AC096664.2 MICA COA6 MANSC4 SDC3 GSG1L AKR1B1P4 CTD-2369P2.10 UBA52P8 SYT14 VEGFC MRGPRF WNT5B IFNE GPR176 MTHFD2P1 TIMM50 DKK1 RP11-719N22.1 DUX4L51
PPM1N L3HYPDH P4HA1 RELN H2BC27P RP1-223H12.5 CELF4 TPM2 SLC25A1P4 RP11-113I24.1 P3H3 SENP2 GABBR2 TXNDC8 SLC16A3 RP11-302M6.4 WNT5A IQCJ-SCHIP1 TMEM107 KRTAP1-5 XXBAC-BPG118E17.10 AC009299.5 ERCC4 GAS6 ACTG1P14
SCUBE1 MTATP6P18 CLEC11A BDKRB1 AC138649.1 ZNF354B RP11-487I5.4 RPLP1P13 GPSM1 ZNF578 PDGFA ABC13-47488600E17.1 RP11-54F2.1 FABP5P3 LRRC37A ZNF248 PATE3 ITGBL1 EFEMP2 TIMP1 ZNF462 NPTX1 EFR3B CLIP2 GJC2
GLIS1 TGFBI ZMAT5 CLASP1 NRP1 CKAP4 TOR4A RP11-174O3.1 RP11-43P5.1 PLAT COLEC12 PPIE TMEM200A STK33P1 RP11-674I16.1 CDCP2 TWIST2 PCDHGB4 DKK3 GALNT5 EVC ZNF527 AC008280.3 SERPINE1 PTGIR
WDR36 PLAU IGF2BP2 MAPK12 LMO7 NEFL PAMR1 GRM3 DAW1 AC002310.13 TTC39C H4C12 RECK OR7E110P MARVELD1 RND3 HMGN1P14 DUX4L52 RP1-315G1.1 ETFBKMT GREM1 LACTBL1 FSTL3 SRGAP2B FZD2
MARCHF4 GS1-531I17.2 SSTR1 LCOR NF2 MAP4K4 PCNX2 AC090094.1 SKOR2 SLC9B2 FSTL1 ZSWIM1 MYDGF WNT16 YAP1P1 LGALS1 RP11-404P21.8 MVP ZNF469 PLOD2 ADM DVL1 HMGB3P20 DZIP1L FZD8
RP11-844G16.1 SRD5A3P1 MIA2 CDH2 PTGER2 SMPD1 ATAD3A HS3ST4 CHRM2 LAMB1 P4HA2 TRIM72 PAPPA HEY1 ANTXR2 RP11-977G19.10 FSCN1 LOX RP11-93O17.2 RGMB SGCB DNER SLC4A4 CAV1 AC078899.1
NDUFA8P1 COL7A1 EVC2 AE000660.4 DRAP1 TFPI2 GBE1 H3C4 TSPAN4 UCHL1 SETP12 OR10K1 HERC2P7 AGKP1 DDX55P1 IL12A MAGED4B H4C13 RP1-203P18.1 RGS20 TRPA1 EVA1A SCARF2 STUM NAV1
